Organism: Homo sapiens
Source: Harmonizome dataset Phosphosite Textmining Biological Term Annotations
Set type: biological term
Association: protein-biological term associations by occurrence of biological term in abstracts of publications describing phosphosite on protein
Measurement: association by text-mining

Genes (63):
ACACA, AKT1, ARHGEF1, ATP1A1, CDK2, CLDN7, CREB1, CTNNB1, CTTN, DNM1L, EEF2, EGFR, EIF2B5, EIF4E, EIF4EBP1, GATA4, GOLGA2, GSK3B, IGF1R, INSR, IRS1, KCNE2, KCNK3, LRP6, MAP2K1,
MAP2K2, MAPK1, MAPK3, MSN, MTOR, NEDD4, NEDD4L, NFATC4, NOS3, OXSR1, PEBP1, PLN, PPP1R12A, PPP1R14A, PRKAA1, PRKCA, PTK2, RAF1, RGS2, RHOA, RPS6, RPS6KB1, SCNN1B, SGK1, SLC12A1,
SLC12A2, SLC12A3, SLC9A3, SRC, STAT1, STAT3, STK39, SYT2, TPM1, TSC2, VASP, WNK1, WNK4

Set: hypertension
Persistently high systemic arterial BLOOD PRESSURE. Based on multiple readings (BLOOD PRESSURE DETERMINATION), hypertension is currently defined as when SYSTOLIC PRESSURE is consistently greater than 140 mm Hg or when DIASTOLIC PRESSURE is consistently 90 mm Hg or more. (Experimental Factor Ontology, EFO_0000537)
